Organism: Homo sapiens
Source: Enrichr library GeneSigDB
Set type: gene signatures transcribed from tables of published papers
Resource: https://pubmed.ncbi.nlm.nih.gov/22110038/

Genes (243):
ADNP, ADNP2, ALX1, ALX3, ALX4, ARGFX, ARGFXP1, ARX, BARHL1, BARHL2, BARX1, BARX2, BSX, CDX1, CDX2, CDX4, CERS2, CERS3, CERS4, CERS5, CERS6, CRX, CUX1, CUX2, DBX1,
DBX2, DLX1, DLX2, DLX3, DLX4, DLX5, DLX6, DMBX1, DPRX, DRGX, DUXA, EMX1, EMX2, EN1, EN2, ESX1, EVX1, EVX2, GBX1, GBX2, GSC, GSC2, GSX1, GSX2, HAT1,
HDX, HESX1, HHEX, HLX, HMBOX1, HMX1, HMX2, HMX3, HNF1A, HNF1B, HOMEZ, HOPX, HOXA1, HOXA11, HOXA13, HOXA2, HOXA3, HOXA4, HOXA5, HOXA6, HOXA7, HOXA9, HOXB1, HOXB13, HOXB2,
HOXB3, HOXB4, HOXB5, HOXB6, HOXB7, HOXB8, HOXB9, HOXC10, HOXC11, HOXC12, HOXC13, HOXC4, HOXC5, HOXC6, HOXC8, HOXC9, HOXD1, HOXD10, HOXD11, HOXD12, HOXD13, HOXD3, HOXD4, HOXD8, HOXD9,
IRX1, IRX2, IRX3, IRX4, IRX5, IRX6, ISL1, ISL2, ISX, LBX1, LBX2, LEUTX, LHX1, LHX2, LHX3, LHX4, LHX5, LHX6, LHX8, LHX9, LMX1A, LMX1B, MEIS1, MEIS2, MEIS3,
MEIS3P1, MEOX1, MEOX2, MIXL1, MKX, MNX1, MSX1, MSX2, NANOG, NANOGP1, NKX1-2, NKX2-1, NKX2-2, NKX2-3, NKX2-4, NKX2-5, NKX2-6, NKX2-8, NKX3-1, NKX3-2, NKX6-1, NKX6-2, NKX6-3, NOBOX, NOTO,
ONECUT1, ONECUT2, ONECUT3, OTP, OTX1, OTX2, PAX2, PAX3, PAX4, PAX5, PAX6, PAX7, PAX8, PBX1, PBX2, PBX3, PBX4, PDX1, PHB1, PHOX2A, PHOX2B, PITX1, PITX2, PITX3, PKNOX1,
PKNOX2, POU1F1, POU2F1, POU2F2, POU2F3, POU3F1, POU3F2, POU3F3, POU3F4, POU4F1, POU4F2, POU4F3, POU5F1, POU5F1B, POU5F1P6, POU5F1P7, POU5F2, POU6F1, POU6F2, PROP1, PROX1, PROX2, PRRX1, PRRX2, RAX,
RAX2, RHOXF1, RHOXF2, RHOXF2B, SATB1, SATB2, SHOX, SHOX2, SIX1, SIX2, SIX3, SIX4, SIX5, SIX6, TGIF1, TGIF2, TGIF2LX, TGIF2LY, TLX1, TLX2, TLX3, TPRX1, TPRXL, TSHZ1, TSHZ2,
TSHZ3, UNCX, VAX1, VAX2, VENTX, VENTXP1, VENTXP7, VSX1, VSX2, VTN, ZEB1, ZEB2, ZFHX2, ZFHX3, ZFHX4, ZHX1, ZHX2, ZHX3

Set: 20157477-TableS1
Study: PMID:20157477
